Organism: Homo sapiens
Source: Gene Ontology annotations
Aspect: biological process
Evidence codes: IEA electronic annotation; ISS sequence or structural similarity

Genes annotated directly (1):
- OAS2 (2'-5'-oligoadenylate synthetase 2): involved in, ISS; IEA

Further genes annotated to more specific terms (2):
- PRL (prolactin)
- XBP1 (X-box binding protein 1)

GO term: regulation of lactation
Any process that modulates the frequency, rate or extent of lactation.
Identifier: GO:1903487
Parent terms: is a regulation of body fluid levels; is a regulation of secretion; is a regulation of multicellular organismal development
Regulates: regulates lactation
Child terms with annotated genes: positive regulation of lactation (2)
